Gene list: PMC8390679-41467 2021 25186 MOESM5 ESM.xlsx-PBX3-Members Of The PBX3 Regulon As Identified By SCENIC PBX3
Species: Homo sapiens
Database: Enrichr library Rummagene transcription factors
Study: PMC8390679
Set type: gene sets mined from supplementary tables of open-access papers
Resource: https://rummagene.com/

Genes (132):
- PIK3AP1 (phosphoinositide-3-kinase adaptor protein 1)
- ZNF496 (zinc finger protein 496)
- KDR (kinase insert domain receptor)
- SMAD9 (SMAD family member 9)
- DCTN1 (dynactin subunit 1)
- RFWD3 (ring finger and WD repeat domain 3)
- FAM3C (FAM3 metabolism regulating signaling molecule C)
- SDC1 (syndecan 1)
- UHRF2 (ubiquitin like with PHD and ring finger domains 2)
- HAUS7 (HAUS augmin like complex subunit 7)
- ICMT (isoprenylcysteine carboxyl methyltransferase)
- STIM2 (stromal interaction molecule 2)
- MXD4 (MAX dimerization protein 4)
- RABGGTA (Rab geranylgeranyltransferase subunit alpha)
- GSS (glutathione synthetase)
- GFER (growth factor, augmenter of liver regeneration)
- GATB (glutamyl-tRNA amidotransferase subunit B)
- TMEM167B (transmembrane protein 167B)
- HS3ST3A1 (heparan sulfate-glucosamine 3-sulfotransferase 3A1)
- SEMA5B (semaphorin 5B)
- TIPRL (TOR signaling pathway regulator)
- DNLZ (DNL-type zinc finger)
- HYOU1 (hypoxia up-regulated 1)
- SAXO6 (stabilizer of axonemal microtubules 6)
- COPB1 (coat protein complex I subunit beta 1)
- AP3S1 (adaptor related protein complex 3 subunit sigma 1)
- EML3 (EMAP like 3)
- RNF114 (ring finger protein 114)
- SPACDR (sperm acrosome developmental regulator)
- TIMP3 (TIMP metallopeptidase inhibitor 3)
- SPHK1 (sphingosine kinase 1)
- SAMD8 (sterile alpha motif domain containing 8)
- TXLNG (taxilin gamma)
- IKBIP (IKBKB interacting protein)
- UROD (uroporphyrinogen decarboxylase)
- ZNF703 (zinc finger protein 703)
- DHDDS (dehydrodolichyl diphosphate synthase subunit)
- LGMN (legumain)
- ARL6 (ARF like GTPase 6)
- AKR7L (aldo-keto reductase family 7 like (gene/pseudogene))
- MAPK9 (mitogen-activated protein kinase 9)
- RAB8A (RAB8A, member RAS oncogene family)
- CSNK1G2 (casein kinase 1 gamma 2)
- L3HYPDH (trans-L-3-hydroxyproline dehydratase)
- TMEM50B (transmembrane protein 50B)
- LRRFIP2 (LRR binding FLII interacting protein 2)
- CCNH (cyclin H)
- TMBIM1 (transmembrane BAX inhibitor motif containing 1)
- BRF1 (BRF1 general transcription factor IIIB subunit)
- SYT3 (synaptotagmin 3)
- NPAT (nuclear protein, coactivator of histone transcription)
- TPM2 (tropomyosin 2)
- FARP1 (FERM, ARH/RhoGEF and pleckstrin domain protein 1)
- CERS1 (ceramide synthase 1)
- CD151 (CD151 molecule (Raph blood group))
- UTP6 (UTP6 small subunit processome component)
- ATP2B4 (ATPase plasma membrane Ca2+ transporting 4)
- XYLT2 (xylosyltransferase 2)
- BZW2 (basic leucine zipper and W2 domains 2)
- XPO6 (exportin 6)
- OSBPL6 (oxysterol binding protein like 6)
- TCFL5 (transcription factor like 5)
- RALB (RAS like proto-oncogene B)
- MBD1 (methyl-CpG binding domain protein 1)
- SAMD4B (sterile alpha motif domain containing 4B)
- SPRYD7 (SPRY domain containing 7)
- TFB1M (transcription factor B1, mitochondrial)
- PHF23 (PHD finger protein 23)
- RTN4R (reticulon 4 receptor)
- ISM1 (isthmin 1)
- NAGLU (N-acetyl-alpha-glucosaminidase)
- GOLGA3 (golgin A3)
- PTK2 (protein tyrosine kinase 2)
- KIAA2013 (KIAA2013)
- B4GALT3 (beta-1,4-galactosyltransferase 3)
- AKR7A3 (aldo-keto reductase family 7 member A3)
- NFKBIE (NFKB inhibitor epsilon)
- PPP1CC (protein phosphatase 1 catalytic subunit gamma)
- SMC4 (structural maintenance of chromosomes 4)
- WDR81 (WD repeat domain 81)
- IMPDH2 (inosine monophosphate dehydrogenase 2)
- CCDC138 (coiled-coil domain containing 138)
- MAN1A1 (mannosidase alpha class 1A member 1)
- P2RX4 (purinergic receptor P2X 4)
- TRABD (TraB domain containing)
- SIPA1 (signal-induced proliferation-associated 1)
- LOXL1 (lysyl oxidase like 1)
- S100A10 (S100 calcium binding protein A10)
- CABLES1 (Cdk5 and Abl enzyme substrate 1)
- ADGRL2 (adhesion G protein-coupled receptor L2)
- FBXL7 (F-box and leucine rich repeat protein 7)
- AMIGO2 (adhesion molecule with Ig like domain 2)
- BCAS3 (BCAS3 microtubule associated cell migration factor)
- RUVBL2 (RuvB like AAA ATPase 2)
- FNBP1 (formin binding protein 1)
- IGF2 (insulin like growth factor 2)
- RAB2A (RAB2A, member RAS oncogene family)
- BCKDK (branched chain keto acid dehydrogenase kinase)
- TAP1 (transporter 1, ATP binding cassette subfamily B member)
- NDFIP1 (Nedd4 family interacting protein 1)
- FAXDC2 (fatty acid hydroxylase domain containing 2)
- NUDT16 (nudix hydrolase 16)
- CCM2 (CCM2 scaffold protein)
- ZNF706 (zinc finger protein 706)
- PSMB3 (proteasome 20S subunit beta 3)
- EVA1B (eva-1 homolog B)
- AKAP13 (A-kinase anchoring protein 13)
- CS (citrate synthase)
- PBX3 (PBX homeobox 3)
- SERPINH1 (serpin family H member 1)
- AKR7A2 (aldo-keto reductase family 7 member A2)
- CDK16 (cyclin dependent kinase 16)
- FARS2 (phenylalanyl-tRNA synthetase 2, mitochondrial)
- SLC16A3 (solute carrier family 16 member 3)
- CHST12 (carbohydrate sulfotransferase 12)
- ING5 (inhibitor of growth family member 5)
- IL6ST (interleukin 6 cytokine family signal transducer)
- LEF1 (lymphoid enhancer binding factor 1)
- ENO4 (enolase 4)
- BCL3 (BCL3 transcription coactivator)
- ATN1 (atrophin 1)
- KANK2 (KN motif and ankyrin repeat domains 2)
- GTPBP1 (GTP binding protein 1)
- PIEZO1 (piezo type mechanosensitive ion channel component 1 (Er blood group))
- MEGF9 (multiple EGF like domains 9)
- LIMD2 (LIM domain containing 2)
- OPA1 (OPA1 mitochondrial dynamin like GTPase)
- EIF3J (eukaryotic translation initiation factor 3 subunit J)
- EVI5L (ecotropic viral integration site 5 like)
- UNC45A (unc-45 myosin chaperone A)
- ARFGAP3 (ARF GTPase activating protein 3)
- BAMBI (BMP and activin membrane bound inhibitor)
